microRNA set: skin development
Species: Homo sapiens
Database: miEAA, miRPathDB GO Biological process mature

microRNAs (17):
- hsa-miR-135a-5p
- hsa-miR-140-5p
- hsa-miR-144-5p
- hsa-miR-145-5p
- hsa-miR-148a-3p
- hsa-miR-18a-5p
- hsa-miR-199a-5p
- hsa-miR-203a-3p
- hsa-miR-29a-3p
- hsa-miR-29b-3p
- hsa-miR-30a-5p
- hsa-miR-31-5p
- hsa-miR-335-5p
- hsa-miR-518b
- hsa-miR-518c-3p
- hsa-miR-624-3p
- hsa-miR-6826-5p
